ubiquinone biosynthetic process (GO:0006744)
Homo sapiens, miEAA, GO Annotations indirect mature

microRNAs (85):
hsa-miR-6875-3p, hsa-miR-3973, hsa-miR-202-5p, hsa-miR-371b-5p, hsa-miR-409-5p, hsa-miR-371a-5p, hsa-miR-501-3p, hsa-miR-3685, hsa-miR-106b-5p, hsa-miR-192-5p, hsa-miR-99a-5p, hsa-miR-3176, hsa-miR-548s, hsa-miR-98-5p, hsa-miR-520g-3p, hsa-miR-1908-5p, hsa-miR-1304-3p, hsa-miR-6071, hsa-miR-4659a-3p, hsa-miR-744-3p, hsa-miR-3187-3p, hsa-miR-4430, hsa-miR-148b-3p, hsa-miR-5007-5p, hsa-miR-1-3p,
hsa-miR-137-3p, hsa-miR-4659b-3p, hsa-miR-3622a-3p, hsa-miR-3664-5p, hsa-miR-372-5p, hsa-miR-616-5p, hsa-miR-500a-3p, hsa-miR-3926, hsa-miR-4766-5p, hsa-miR-337-3p, hsa-miR-7151-3p, hsa-miR-26b-5p, hsa-miR-4742-3p, hsa-miR-613, hsa-miR-514b-5p, hsa-miR-6499-3p, hsa-miR-3671, hsa-miR-373-5p, hsa-miR-4695-3p, hsa-miR-423-5p, hsa-miR-193b-3p, hsa-miR-1267, hsa-miR-942-5p, hsa-miR-6128, hsa-miR-6828-3p,
hsa-miR-4435, hsa-miR-6794-3p, hsa-miR-6748-3p, hsa-miR-216a-5p, hsa-miR-6501-5p, hsa-miR-6787-3p, hsa-miR-193a-3p, hsa-miR-215-5p, hsa-miR-3652, hsa-miR-224-5p, hsa-miR-484, hsa-miR-93-5p, hsa-miR-588, hsa-miR-6765-3p, hsa-miR-142-3p, hsa-miR-320a-3p, hsa-miR-384, hsa-miR-3622b-3p, hsa-miR-206, hsa-miR-4423-5p, hsa-miR-3689d, hsa-miR-367-5p, hsa-miR-6879-3p, hsa-miR-124-3p, hsa-miR-4639-3p,
hsa-miR-16-5p, hsa-miR-3922-3p, hsa-miR-513c-5p, hsa-miR-520h, hsa-miR-4701-5p, hsa-miR-92b-3p, hsa-miR-222-3p, hsa-miR-628-5p, hsa-miR-4777-3p, hsa-miR-3650
